# delaminated cell wall during vegetative growth

Organism: Schizosaccharomyces pombe
Source: PomBase single-locus phenotype annotations

A physical cellular phenotype observed in the vegetative growth phase of the life cycle in which the fungal-type cell wall is delaminated, i.e. one or more of its layers peels off.

Genes whose perturbation gives this phenotype (1):
- pmk1 (MAP kinase Pmk1): pmk1delta (deletion, microscopy) PMID:9135147

Identifier: FYPO:0001036
Synonyms: delaminate cell wall during vegetative growth
Parent terms: is a abnormal cell wall morphology during vegetative growth; is a delaminated cell wall
